Organism: Caenorhabditis elegans
Source: WormEnrichr library GO Biological Process 2018
Set type: genes annotated to a Gene Ontology biological process

Genes (24):
aex-3 cdf-1 chd-3 dpl-1 efl-1 eps-8 gap-1 gap-2 gei-4 hda-1 hpl-1 hpl-2 ksr-1 let-765 lin-15B lip-1 ptp-2 rga-8 rgef-1 riok-1 soc-2 sra-13 sur-7 tap-1

Gene list: regulation of Ras protein signal transduction (GO:0046578)
